# Toxoplasmosis, Congenital

Organism: Homo sapiens
Source: Harmonizome dataset DisGeNET Gene-Disease Associations
Set type: disease
Association: gene-disease associations curated from genetic association studies
Measurement: genetic association by data aggregation from genome-wide association and other genetic association studies

disease cluster belonging to disease group infection (Genetic Association Database)

Genes (12):
- ERAP1 (endoplasmic reticulum aminopeptidase 1)
- TLR9 (toll like receptor 9)
- HLA-DQA1 (major histocompatibility complex, class II, DQ alpha 1)
- NLRP1 (NLR family pyrin domain containing 1)
- IRAK4 (interleukin 1 receptor associated kinase 4)
- ABCA4 (ATP binding cassette subfamily A member 4)
- CD9 (CD9 molecule)
- TBATA (thymus, brain and testes associated)
- ALOX12 (arachidonate 12-lipoxygenase, 12S type)
- TLR4 (toll like receptor 4)
- DHFR (dihydrofolate reductase)
- COL2A1 (collagen type II alpha 1 chain)

Link: https://www.disgenet.org/browser/0/1/0/C0040560
